# negative regulation of appetite by leptin-mediated signaling pathway

Organism: Bos taurus
Source: Gene Ontology annotations
Aspect: biological process
Evidence codes: IBA biological aspect of ancestor; IEA electronic annotation; ISS sequence or structural similarity

The series of molecular signals initiated by leptin binding to its receptor on the surface of a cell, which reduces appetite, the desire or physical craving for food.

Genes annotated directly (4):
- BBS2 (Bardet-Biedl syndrome 2): involved in, IEA
- BBS4 (Bardet-Biedl syndrome 4): involved in, IEA
- LEP (leptin): involved in, ISS; IBA
- MKKS (MKKS centrosomal shuttling protein): involved in, IEA

Identifier: GO:0038108
Synonyms: inhibition of appetite by leptin signaling; negative regulation of appetite by leptin-mediated signalling pathway; reduction of appetite by leptin-mediated signaling; suppression of appetite by leptin-mediated signaling pathway
Parent terms: is a negative regulation of appetite; is a leptin-mediated signaling pathway
